Organism: Danio rerio
Source: Gene Ontology annotations
Aspect: biological process
Evidence codes: IDA direct assay; IEA electronic annotation; IGI genetic interaction; IMP mutant phenotype; ISS sequence or structural similarity

Genes annotated directly (39):
- tbx2b (T-box transcription factor 2b): acts upstream of or within, IMP PMID:16033799
- foxh1 (forkhead box H1): acts upstream of or within, IMP PMID:17719025
- b4galt1 (beta-1,4-galactosyltransferase 1): acts upstream of or within, IMP PMID:16904099
- churc1 (churchill domain containing 1): acts upstream of or within, IMP PMID:17980025
- git2a (GIT ArfGAP 2a): acts upstream of or within, IMP PMID:21034731
- slc39a6 (solute carrier family 39 member 6): acts upstream of or within, IMP PMID:15129296
- celsr1b (cadherin EGF LAG seven-pass G-type receptor 1b): acts upstream of or within, IGI with ZFIN:ZDB-MRPHLNO-050823-1, ZFIN:ZDB-MRPHLNO-050823-4 PMID:15882862; IMP PMID:15882862
- aplnra (apelin receptor a): acts upstream of or within, IMP PMID:19922670
- esrra (estrogen related receptor alpha): acts upstream of or within, IMP PMID:15848392
- gpc3 (glypican 3): acts upstream of or within, IMP PMID:14610063
- ankrd6b (ankyrin repeat domain 6b): acts upstream of or within, IMP PMID:17032765
- celsr1a (cadherin EGF LAG seven-pass G-type receptor 1a): acts upstream of or within, IGI with ZFIN:ZDB-MRPHLNO-050823-1, ZFIN:ZDB-MRPHLNO-050823-4 PMID:15882862; IMP PMID:15882862
- ezrb (ezrin b): acts upstream of or within, IMP PMID:16638810
- s1pr2 (sphingosine-1-phosphate receptor 2): acts upstream of or within, IGI with ZFIN:ZDB-MRPHLNO-070911-3, ZFIN:ZDB-MRPHLNO-081222-1 PMID:18701549; IMP PMID:18701549 | involved in, IEA
- ryk (receptor like tyrosine kinase): acts upstream of or within, IMP PMID:20660632
- diaph2 (diaphanous related formin 2): acts upstream of or within, IMP PMID:18941507
- rock2a (rho-associated, coiled-coil containing protein kinase 2a): acts upstream of or within, IMP PMID:12062050
- eomesa (eomesodermin homolog a): acts upstream of or within, IMP PMID:15765511
- megf8 (multiple EGF-like-domains 8): acts upstream of or within, IMP PMID:23063620
- s1pr1 (sphingosine-1-phosphate receptor 1): acts upstream of or within, IGI with ZFIN:ZDB-MRPHLNO-070911-3, ZFIN:ZDB-MRPHLNO-081222-1 PMID:18701549; IMP PMID:18701549 | involved in, IEA
- lzts2a (leucine zipper, putative tumor suppressor 2a): acts upstream of or within, IDA PMID:22057270; IMP PMID:22057270
- wnt2 (wingless-type MMTV integration site family member 2): involved in, ISS
- dscama (DS cell adhesion molecule a): acts upstream of or within, IMP PMID:15708557
- bcl2l16 (BCL2 like 16): acts upstream of or within, IMP PMID:23942336
- pcdh18a (protocadherin 18a): acts upstream of or within, IMP PMID:18468594
- apela (apelin receptor early endogenous ligand): acts upstream of or within, IMP PMID:24407481
- def6a (DEF6 guanine nucleotide exchange factor a): acts upstream of or within, IMP PMID:22039507
- cdh1 (cadherin 1, type 1, E-cadherin (epithelial)): acts upstream of or within, IMP PMID:15703282; IMP PMID:15768401; IMP PMID:15905076; IMP PMID:18039968 | involved in, IEA
- wnt5b (wingless-type MMTV integration site family, member 5b): acts upstream of or within, IMP PMID:16019189; IGI with ZFIN:ZDB-MRPHLNO-041217-10, ZFIN:ZDB-MRPHLNO-041217-11 PMID:17032765
- rhoab (ras homolog gene family, member Ab): acts upstream of or within, IGI with ZFIN:ZDB-MRPHLNO-041217-10 PMID:16019189; IGI with ZFIN:ZDB-MRPHLNO-041217-11 PMID:16019189; IMP PMID:16019189
- vangl2 (VANGL planar cell polarity protein 2): acts upstream of or within, IMP PMID:11780127; IMP PMID:12105418; IGI with ZFIN:ZDB-GENO-980202-263, ZFIN:ZDB-MRPHLNO-060209-7 PMID:12874125; IMP PMID:15882862
- apoc1 (apolipoprotein C1): acts upstream of or within, IMP PMID:24203452
- wnt8a (wingless-type MMTV integration site family, member 8a): acts upstream of or within, IGI with ZFIN:ZDB-GENO-980202-1488, ZFIN:ZDB-MRPHLNO-060130-10, ZFIN:ZDB-MRPHLNO-060130-7, ZFIN:ZDB-MRPHLNO-060130-8 PMID:16216234
- apln (apelin): acts upstream of or within, IDA PMID:24407481
- ptges (prostaglandin E synthase): acts upstream of or within, IMP PMID:16391234
- ptger4a (prostaglandin E receptor 4 (subtype EP4) a): acts upstream of or within, IMP PMID:16391234
- wnt11f2 (wnt 11, family member 2): acts upstream of or within, IMP PMID:15630025; IMP PMID:15996547; IMP PMID:16019189; IMP PMID:16198297; 2 more
- stat3 (signal transducer and activator of transcription 3 (acute-phase response factor)): acts upstream of or within, IMP PMID:15129296
- wnt4 (wingless-type MMTV integration site family, member 4): acts upstream of or within, IMP PMID:15630025 | involved in, IMP PMID:8541205

Genes annotated directly: involved in, IEA (10):
cdh13, cdh15, cdh2, cdh28, cdh30, cdh31, s1pr3b, si:busm1-71b9.3, si:dkey-30c15.12, zmp:0000000625

Further genes annotated to more specific terms (10):
- lpp (LIM domain containing preferred translocation partner in lipoma)
- mks1 (MKS transition zone complex subunit 1)
- chrd (chordin)
- mapkap1 (MAPK associated protein 1)
- acvr1l (activin A receptor, type 1 like)
- zbtb4 (zinc finger and BTB domain containing 4)
- zeb2a (zinc finger E-box binding homeobox 2a)
- efna5b (ephrin A5b)
- epha3 (eph receptor A3)
- smad5 (SMAD family member 5)

GO term: cell migration involved in gastrulation
The migration of individual cells within the blastocyst to help establish the multi-layered body plan of the organism (gastrulation). For example, the migration of cells from the surface to the interior of the embryo (ingression).
Identifier: GO:0042074
Parent terms: is a ameboidal-type cell migration; part of gastrulation
Child terms with annotated genes: establishment of cell polarity involved in gastrulation cell migration (1); mesoderm migration involved in gastrulation (3); dorsal convergence (11); mediolateral intercalation (3); cell migration involved in mesendoderm migration (4)
